Organism: Homo sapiens
Source: Enrichr
Each entry lists genes mapped to variants associated with a trait.

HCN4, SYT10, NDUFA11, PPIL1, GNG11, NEO1 (HEART RATE VARIABILITY TRAITS (PVRSA/HF))
GJA4, JRKL, PKNOX2, INSIG1, KCNJ2 (FORMAL THOUGHT DISORDER IN SCHIZOPHRENIA)
RYR3, GRM8, RFPL1, THOC5, MAST4, NF2, AP1B1 (CAROTID ATHEROSCLEROSIS IN HIV INFECTION)
CDKN1A, SCN5A, NFIA, MSX1, CEP85L, SCN10A (ELECTROCARDIOGRAPHIC CONDUCTION MEASURES)
PRMT6, FAM110B, CDCA7, IRAK1BP1, PIBF1 (BP MEASUREMENT (LOW SODIUM INTERVENTION))
PARVG, DSG3, HCN1, ISM1, ADISSP, SKAP2, DPP10 (SURVIVAL IN COLON CANCER)
C4B, HLA-C, C4A, HLA-B, HLA-DQB1, HLA-DRB1, HLA-DQA1 (NEUROMYELITIS OPTICA (AQP4-IGG-POSITIVE))
POGLUT3, BDNF, RUNX1, CSRNP1, BRD3 (BRAIN-DERIVED NEUROTROPHIC FACTOR LEVELS)
CCR3, GIPR, GRID2, RASGRF1, KIF11, QPCTL, CDKAL1 (PANCREATIC BETA-CELL GLUCOSE SENSITIVITY)
PTER, IGF1R, CCDC179, SMARCA2, AATF, NIBAN1, DNAH5 (THYROID VOLUME IN HASHIMOTOS THYROIDITIS)
PIK3R1, FAM13A, PEPD, KLF14, VEGFA, CLIP1, RFLNA, TOMM40 (BODY FAT PERCENTAGE AND HDL-C (PAIRWISE))
EFCAB13, SLC22A3, EVI5, MCM6, TOMM40 (BODY FAT PERCENTAGE AND LDL-C (PAIRWISE))
EMB, PAX5, HLA-B, RIN3, PAPOLG, MUTYH, ZSCAN23, IRF8 (COMPOSITE IMMUNOGLOBULIN TRAIT (IGA/IGM))
ZPLD1, ARHGEF3, NCF4, SAE1, IQCB1 (MS AND TRIGLYCERIDE LEVELS (PLEIOTROPY))
HHEX, GRB10, ANK1, MTNR1B, CDKAL1 (CORRECTED INSULIN RESPONSE ADJUSTED FOR INSULIN SENSITIVITY INDEX)
ALS2, KDM4A, RAB3C, GABRB2, SIRT5 (PERCEIVED INTENSITY OF SWEET SUBSTANCES)
DZIP1, UMOD, CST9, CST3, ATXN2 (GLOMERULAR FILTRATION RATE (CYSTATIN C))
ADH1B, ADH5, CADM2, GCKR, ADH1C, KLB, ARID4A (ALCOHOL CONSUMPTION IN CURRENT DRINKERS)
ORMDL3, CDK12, GSDMA, GSDMB, PGAP3, PNMT, IKZF3 (BRONCHIAL HYPERRESPONSIVENESS IN ASTHMA)
MCAT, TH, INS, BIK, PACSIN2 (PROSTATE CANCER (SNP X SNP INTERACTION))
DCC, USP10, AGA, PBX3, MAP3K7CL (RESPONSE TO MTOR INHIBITOR (EVEROLIMUS))
SLC25A36, PHACTR2, ALCAM, PDK1, STAC, F13B (ERECTILE DYSFUNCTION IN TYPE 1 DIABETES)
GNAO1, KIF16B, MACROD2, CACNA2D3, TNS3, NPHP4 (DIMENSIONAL PSYCHOPATHOLOGY (POSITIVE))
FADS3, PDXDC1, MC4R, FADS1, FADS2 (FATTY ACID DESATURASE ACTIVITY (SERUM))
MTUS1, SLC45A1, PDGFRL, SLC7A2, RERE (HIPPOCAMPAL VOLUME IN NORMAL COGNITION)
KLK3, MSMB, FGFR2, TBX3, TERT, HNF1B (SERUM PROSTATE-SPECIFIC ANTIGEN LEVELS)
TNRC6B, TPM1, RPH3AL, ADGRL2, PTPRO (IMPAIRED INSULIN SENSITIVITY IN RESPONSE TO N-3 PUFA SUPPLEMENTATION)
MCTP2, RIMS1, KAT2B, APBA2, RGS4, RGS5 (RESPONSE TO MTOR INHIBITOR (RAPAMYCIN))
ITK, PLCE1, SPTLC3, RXRG, GRM7 (PERSONALITY TRAITS IN BIPOLAR DISORDER)
TNIK, COL28A1, RRBP1, ST18, JAG1 (FRONTOTEMPORAL DEMENTIA (AGE AT ONSET))
IQCE, RNASE9, RNASE11, PROZ, EML6 (FOOD ALLERGY (PARENT-OF-ORIGIN EFFECT))
SLC2A11, SLC7A11, TMEM39B, MYO3B, ASAP1 (SLEEP DURATION (GREATER THAN 10 HOURS))
FRY, FBP2, ASTN2, SPATA22, RNF144B (CAUDAL MIDDLE FRONTAL GYRUS VOLUME)
SCN2A, IFI44L, CD46, CD34, CAPN2, SCN1A, ANO3, GPANK1 (FEBRILE SEIZURES (MMR VACCINE-RELATED))
OSTF1, TRPM6, NMRK1, CARNMT1, ARL15 (URINARY MAGNESIUM-TO-CREATININE RATIO)
CFH, CFB, ARMS2, C3, C2, HTRA1 (AGE-RELATED MACULAR DEGENERATION (CHOROIDAL NEOVASCULARISATION))
STXBP4, SCGN, KIF13A, CARMIL1, TERT, NHLRC1, TRIM59 (INTRINSIC EPIGENETIC AGE ACCELERATION)
RSL24D1, FAM151B, SAMD3, UNC13C, CLMP (PROTEINURIA IN CHRONIC KIDNEY DISEASE)
LIN28B, UIMC1, GCM2, BRSK1, SYCP2L, MCM8, TRMT6 (MENARCHE AND MENOPAUSE (AGE AT ONSET))
EDN1, F12, ADM, KCNH1, KLKB1 (CIRCULATING VASOACTIVE PEPTIDE LEVELS)

Collection: GWAS Catalog 2025
